microRNA set: negative regulation of transforming growth factor beta2 production (GO:0032912)
Species: Mus musculus
Database: miEAA, GO Annotations indirect mature

microRNAs (3):
mmu-miR-124-3p, mmu-miR-1264-3p, mmu-miR-181a-5p
